Organism: Homo sapiens
Source: Harmonizome dataset GeneRIF Biological Term Annotations
Set type: biological term
Association: gene-biological term associations from literature-supported statements describing functions of genes
Measurement: association by literature curation

Genes (32):
TP53, SLC29A1, SNCA, MAPT, RB1, LRRK2, SFTPB, ITPR3, GRIN2A, PTEN, CYP1A2, HSPA1A, BST1, PIK3CG, CCND1, RYR1, F3, ADORA1, AKT1, TRPA1, CYP2A6, UGT1A1, NAT2, AHR, ADORA2A,
POLH, CYP3A4, ATR, CHEK1, CD69, ADA, DRD2

Gene list: caffeine
A trimethylxanthine in which the three methyl groups are located at positions 1, 3, and 7. A purine alkaloid that occurs naturally in tea and coffee. (Chemical Entities of Biological Interest Ontology, CHEBI_27732)
